Organism: Bos taurus
Source: Gene Ontology annotations
Aspect: biological process
Evidence codes: IEA electronic annotation

Genes annotated directly: involved in, IEA (6):
DAG1 ERBB2 GRB2 HRAS MAPK3 RAF1

Further genes annotated to more specific terms (10):
PI4KA MYOC SIRT2 ADGRG6 NCMAP ARHGEF10 CNTNAP1 NDRG1 SOD1 PRX

GO term: Schwann cell development
The process aimed at the progression of a Schwann cell over time, from initial commitment of the cell to a specific fate, to the fully functional differentiated cell. Schwann cells are found in the peripheral nervous system, where they insulate neurons and axons, and regulate the environment in which neurons function.
Identifier: GO:0014044
Parent terms: is a glial cell development; part of Schwann cell differentiation
Child terms with annotated genes: myelination in peripheral nervous system (11)
